microRNA set: UNC5A
Species: Homo sapiens
Database: miEAA, NPInter mature

microRNAs (3):
hsa-miR-3194-5p, hsa-miR-940, hsa-miR-1972
